Organism: Homo sapiens
Source: Gene Ontology annotations
Aspect: molecular function
Evidence codes: IBA biological aspect of ancestor; IDA direct assay; IEA electronic annotation; ISS sequence or structural similarity

Genes annotated directly (4):
- FITM1 (fat storage inducing transmembrane protein 1): enables, ISS; IEA
- FITM2 (fat storage inducing transmembrane protein 2): enables, ISS; IEA
- CETP (cholesteryl ester transfer protein): enables, IDA PMID:2833496; IBA
- PRAP1 (proline rich acidic protein 1): enables, ISS

GO term: triglyceride binding
Binding to a triester of glycerol.
Identifier: GO:0017129
Synonyms: triacylglycerol binding
Parent terms: is a lipid binding
